# Paradoxical increased cortisol secretion on dexamethasone suppression test

Organism: Homo sapiens
Source: Human Phenotype Ontology gene annotations

Genes with this phenotype in their diseases (16):
- ARMC5 (armadillo repeat containing 5): Cushing syndrome due to bilateral macronodular adrenocortical disease (ORPHA:189427, frequent)
- ATRX (ATRX chromatin remodeler): Cushing disease (ORPHA:96253, very frequent)
- BRAF (B-Raf proto-oncogene, serine/threonine kinase): Cushing disease (ORPHA:96253, very frequent)
- CDH23 (cadherin related 23): Cushing disease (ORPHA:96253, very frequent)
- CDKN2A (cyclin dependent kinase inhibitor 2A): Adrenocortical carcinoma (ORPHA:1501, frequent)
- CTNNB1 (catenin beta 1): Adrenocortical carcinoma (ORPHA:1501, frequent)
- GNAS (GNAS complex locus): Cushing syndrome due to bilateral macronodular adrenocortical disease (ORPHA:189427, frequent)
- KDM1A (lysine demethylase 1A): Cushing syndrome due to bilateral macronodular adrenocortical disease (ORPHA:189427, frequent)
- NR3C1 (nuclear receptor subfamily 3 group C member 1): Cushing disease (ORPHA:96253, very frequent)
- PDE11A (phosphodiesterase 11A): pigmented nodular adrenocortical disease, primary, 2 (OMIM:610475)
- PRKAR1A (protein kinase cAMP-dependent type I regulatory subunit alpha): pigmented nodular adrenocortical disease, primary, 1 (OMIM:610489); Adrenocortical carcinoma (ORPHA:1501, frequent)
- TERT (telomerase reverse transcriptase): Adrenocortical carcinoma (ORPHA:1501, frequent)
- TP53 (tumor protein p53): Cushing disease (ORPHA:96253, very frequent); Adrenocortical carcinoma (ORPHA:1501, frequent)
- USP48 (ubiquitin specific peptidase 48): Cushing disease (ORPHA:96253, very frequent)
- USP8 (ubiquitin specific peptidase 8): Cushing disease (ORPHA:96253, very frequent)
- ZNRF3 (zinc and ring finger 3): Adrenocortical carcinoma (ORPHA:1501, frequent)

Identifier: HP:0003466
Parent terms: is a Abnormality of circulating cortisol level
